aryl sulfotransferase activity
Canis lupus familiaris, Gene Ontology annotations

Catalysis of the reaction: 3'-phosphoadenosine 5'-phosphosulfate + a phenol = adenosine 3',5'-bisphosphate + an aryl sulfate.

Identifier: GO:0004062
Synonyms: aryl sulphotransferase activity
Parent terms: is a sulfotransferase activity
Aspect: molecular function
Evidence codes: EXP inferred from experiment; IBA biological aspect of ancestor; IDA direct assay; IEA electronic annotation

Genes annotated directly (5):
- SULT1C2 (sulfotransferase family 1C member 2): enables, IEA
- SULT1B1 (sulfotransferase family 1B member 1): enables, IDA PMID:11368519; IEA; IBA
- SULT2B1 (sulfotransferase family 2B member 1): enables, IEA
- LOC612537 (amine sulfotransferase-like): enables, IEA
- SULT1A1 (sulfotransferase family, cytosolic, 1A, phenol-preferring, member 1): enables, EXP PMID:12054462; IEA; IBA

Genes annotated directly: enables, IEA; IBA (4):
SULT1E1, SULT1C4, SULT1C3, SULT1D1
